Phenotype: Budd-Chiari syndrome
Organism: Homo sapiens
Source: Human Phenotype Ontology gene annotations
Budd-Chiari syndrome (BCS) is caused by obstruction of hepatic venous outflow at any level from the small hepatic veins to the junction of the inferior vena cava (IVC) with the right atrium, 1 and occurs in 1/100,000 of the general population worldwide. The most common presentation is with ascites, but can range from fulminant hepatic failure (FHF) to asymptomatic forms. Obstruction of hepatic venous outflow is mainly caused by primary intravascular thrombosis, which can occur suddenly or be repeated over time, accompanied by some revascularization, accounting for the variable parenchymal hepatic damage and histologic presentation. Budd-Chiari syndrome is thus a disease, but since it occurs as a manifestation of several other diseases, this term is kept for the present for convenience.
Identifier: HP:0002639
Parent terms: is a Abnormality of venous physiology

Genes with this phenotype in their diseases (7):
- CD55 (CD55 molecule (Cromer blood group)): protein-losing enteropathy (OMIM:226300, 1/11)
- F5 (coagulation factor V): Budd-Chiari syndrome (OMIM:600880)
- JAK2 (Janus kinase 2): Budd-Chiari syndrome (OMIM:600880); Polycythemia vera (ORPHA:729, occasional); polycythemia vera (OMIM:263300)
- PIGA (phosphatidylinositol glycan anchor biosynthesis class A): Paroxysmal nocturnal hemoglobinuria (ORPHA:447, occasional)
- TERC (telomerase RNA component): dyskeratosis congenita, autosomal dominant 1 (OMIM:127550, 1/12)
- TERT (telomerase reverse transcriptase): dyskeratosis congenita, autosomal dominant 1 (OMIM:127550, 1/12)
- TINF2 (TERF1 interacting nuclear factor 2): dyskeratosis congenita, autosomal dominant 1 (OMIM:127550, 1/12)
